Transcription factor: VEZF1 (vascular endothelial zinc finger 1)
Species: Homo sapiens
Database: ChEA3 tissue library, endocrine glands
Content: genes co-expressed with the factor in samples of this tissue

Co-expressed genes (300):
BTBD1, HNRNPK, RBM27, ARL8B, ZKSCAN8, ZBTB33, CELF1, M6PR, ARL13B, AGFG1, MEX3C, CHIC1, FZD6, RBM12, NUFIP2, HEXB, ZBTB6, ZNF146, GPBP1L1, MARCHF7, MMGT1, NFYA, PNRC2, RAD23B, GNG12,
ETF1, CLTC, QSOX2, NUP153, EIF4H, KPNA4, EEF2, UBE2E1, SLK, ZNF473, LAMP2, NEMP1, BLZF1, NCS1, MOB1A, LIN54, SEC61A2, UBE4A, RPRD1B, SET, ZBTB26, MED1, PALS1, CD164, ERBIN,
ARCN1, TOPORS, ZNF441, ATP11B, SLC39A14, FERMT2, MFAP3, KLF10, YTHDF2, SLC9A6, SYNJ1, UFM1, PTAR1, PTBP3, ATP6V1B2, MYSM1, TMEM183A, MTPN, SCYL2, DDX20, UHMK1, YES1, REST, RRN3, ZBTB11,
ADAM17, DMRTA1, LPIN2, NUP58, SGPP1, FOXJ3, CCNT1, B3GNT5, SLC35A2, AKIRIN1, PREPL, ANKRD17, MCL1, VPS18, CHD8, UBQLN1, RPS6KA3, ZNF649, ATXN1L, HMGB1P14, RLF, ZNF281, XRCC3, CAVIN1, GORAB,
RLIM, USP32, BRAF, RP11-393I2.2, AFTPH, DDX6, BAZ1B, XPO4, FERP1, HBP1, ARL5B, SENP1, RBM15, ARHGAP5, NOTCH2, WAC, GOLPH3, TMPRSS15, RP4-814D15.1, RALGAPA1P1, TWSG1, RRAGD, ACTG1, PPP1R15B, USP12,
E2F3, AC011290.5, KMT5A, POM121, NUP62CL, GNA13, ZNF627, PI4K2A, CTBP2P8, PRNP, MKLN1, SOCS4, TRMT61A, GATAD2B, ZNF35, RCOR1, RP11-767N6.2, MAPRE1, KLHL11, CHD1, PWWP2A, XRN2, EIF2A, ZNF670, SHOX2,
KCTD7, NUP98, ZNF300, EFL1, SKIL, HEATR1, LARP1B, PSEN1, ZNF787, CCNT2, KLHDC10, ZC3H11A, RYK, ILRUN, KYAT1, AC092641.2, RNF114, DYRK3, NPAT, QRICH1, XPO6, TMBIM6, HECTD2, FASTKD2, ZNF644,
SPAG9, TET3, GLIPR1, LCORL, FNDC3B, OCLM, PAICSP1, MTND4P32, C4orf46, COX6A1P2, TCF20, TRIM37, ZNF155, KIRREL1, VMA21, PSMD8, SCAF8, CAMSAP2, BUD13, NUMB, ULBP3, SFPQ, SEC24A, TIPARP, GCNT7,
RASAL2, FUBP1, USP1, ZNF800, TAS2R18P, SURF4, RAB8B, RP11-114M5.1, FMR1, SWT1, ZSWIM4, DIS3, DOHH, URB2, PLEKHF2, RAD18, ZNF398, PPP1R12A, ODC1, UHRF2, GAPVD1, CCNH, MKRN2, TOR1B, POLA1,
LTN1, ZNF654, PLAGL2, FEM1C, FHIP2A, TTI1, ZNF695, RP11-192M23.1, ATG14, KDM6A, ZBTB2, USP36, PKN2, ATAD2, ZNF136, ZBTB10, TNPO2, ZNF782, ZFYVE1, PPP2R2A, ERF, TAS2R20, DRC2, CRK, CWC22,
ZBTB34, SLC35F2, EAF1, LRRC8E, PPT1, SRP54, ELL, CKS1BP3, PANK3, TPBG, CLDND1, SLC3A2, MTCL3, CMTR2, FHIP1A, AAGAB, RBBP4, BRAP, MTND5P26, NOP9, DHX15, PVR, ATF6, CTD-2540L5.9, UBA6,
CLIC4, DZIP1L, POLR3D, SRFBP1, MCM7, VPS26C, ZNF484, CTDSPL2, RAD17P2, NECTIN3, AC004951.5, UBR4, TMPPE, CDC42, RFK, ZSWIM6, LIG4, CDK2, YBX1, MMP16, SART3, RP11-30L15.4, PPP4R1, RP11-75A9.3, RP11-156P1.2
